Organism: Homo sapiens
Source: Enrichr library COVID-19 Related Gene Sets 2021
Set type: gene sets from coronavirus studies: infection signatures, host interactors and screen hits
Resource: https://maayanlab.cloud/covid19/

Genes (452):
PPIL1 PBDC1 RUSC1 FDFT1 PRKAR1B ANXA8L1 MAPK1IP1L TPM2 PLXND1 CCND1 LSS COPE GOT2 CCNA2 PCNX3 GAS7 PHACTR3 ACTN1 GALNT6 ACLY DESI1 CLTB ATP5F1D IGFL1 WNT4
LAD1 SLC6A8 FTSJ1 CIT THOP1 PLP2 ATAD3A DTL RANGAP1 KRT17 METTL8 PHLDB2 MVD IL12RB2 SLC27A4 PSMA7 PSMD6 PNPLA3 NOP14 MFSD2A MT2A LSM7 PDLIM2 AQP5 MFSD12
HMGCS1 MCM4 ZFP36 GPC1 HEATR3 GINS1 SLC52A2 FPGS KRT6B UPK1B DHCR24 NGEF ERF RRAD ACTG1 NACC1 SLC13A5 TMEM97 DDX21 HNRNPM PLA2G3 EMP2 CENPN P3H2 DNMT1
PC LRP8 ARHGDIA CTPS1 TGM1 OTOP3 TRIM65 MVK HNRNPA1 SREBF1 KPNA2 GRWD1 ANO1 LDLR MCM5 JUNB PTGES2 ALDH1B1 PGP DUSP2 JPT1 PLAT HNRNPA1L2 EMP1 PKP3
PLEKHA6 FANCA TUBB SYNC GLRX3 ANXA8 MMAB BCAR3 ATP13A2 PTBP1 TUBG1 TGFB1I1 ATP6V0A2 GMPPB PALLD GAS2L1 SLC25A13 RBM3 EHD2 PSME3 PKMYT1 MYBBP1A TRIM7 NCLN GYS1
FLNA TXNDC17 MSMO1 HR TSLIG3A CS PA2G4 CCNE2 SOX8 TUBB6 TUBB2B DCTPP1 SNRPB TPM3 HEYL CD44 IER3 CDC45 NMU S100A2 WDR76 APCDD1 KRT8 TPX2 SLC25A1
MRC2 ADAMTS1 PRSS3 SAPCD2 PADI1 PYCR3 TUBA1B ACSL1 SLC35E4 VASP BOP1 RDH11 B4GALT2 EGR1 LGR6 MCM10 ITGA6 GMNN NME1 YWHAZ GSTO1 FURIN PPRC1 MAP7D1 MRTO4
ACTN4 PGAM4 SORBS3 SLIRP MYBL2 TAGLN2 NOLC1 IRAK1 SCARB1 GALE MKI67 AMD1 LSM12 CPA4 GJB3 MMP28 CCNA1 RFC4 PCSK9 SERPINB8 C1QTNF12 HEY2 FGFBP1 CKB CHAF1A
TIMP1 CD151 MSN CDC6 BOK TICRR HSP90B1 FDPS ORC1 SFN MLF2 TUBB2A MCMBP PCDH19 EIF5A ACOT7 DDIAS GBP1 AQP3 NSUN2 GMDS ANXA1 DUSP5 GNPNAT1 RARRES2
PKM NR4A1 PLK1 ETV4 COLGALT1 FSCN1 FADS1 MCM6 ZWILCH EIF5B NAA50 ANXA10 ODC1 CD109 CDC25B LMNB1 TNFRSF12A SRPK1 LRRC8A PAICS DIAPH1 PFKP FOS PCDHGC3 ACAT2
LPAR5 SH3BGRL3 SRM SYT5 SPCS3 KRT6C PFN1 LMNB2 AURKB PDLIM7 ELN CHD1L ACTB ANKRD22 GAS1 TRIM47 PIMREG RTN4R DUSP1 CRIP2 TMSB10 NEK6 ADCY3 DHCR7 SREBF2
PDIA3 LRFN4 SUV39H2 ANXA2 SPDEF TUBA1C KLK10 AK4 CCND3 CAMP EPN1 UHRF1 INF2 SRSF2 MCM2 SYT12 UBE2S CRYBG2 EFHD2 USH1G GJB2 ALYREF KRT7 NGFR CYP51A1
LIPG HMGCR CHEK1 HNRNPAB SEH1L TUBA4A MDFI VRK2 AUNIP S100A10 SCNN1A NLN SRSF3 TK1 E2F4 TPM4 REN ADRM1 NUCLEOLIN SIGMAR1 CFL1 CD68 MED25 KIF23 DPH2
TBL3 STARD4 HES5 ADAMTSL5 SPRR1B CREG2 RHBDF2 RIN1 MAP4K4 HNRNPA2B1 FKBP5 TOMM40 SLC38A12 HYOU1 FOSB DKC1 INSIG1 HMGA1 PTPRH CA9 TFF1 MICAL2 CEMIP CAPN15 LDHA
CSE1L CAPG NSDHL TPM1 CDC25A LSR E2F1 PDCD5 TP53INP2 CLSPN RBL1 KIF20A LMNA PLEK2 EBP LZTS1 ENO1 KIFC1 JUN KRT6A SERPINB13 RHBDD2 ROMO1 MRPS26 KLF13
CHPF EFNB1 SLC16A9 CAVIN3 LIMK1 FASN PTMS HMMR ST14 NAA15 LGALS7 GINS2 UNC93B1 MALL NOP16 BRI3BP UCHL3 RRS1 SACK1D GPATCH4 PPP3CA GTF3A MCM3 FEN1 KCNQ5
FADS2 ZMIZ1 NOP58 CKAP4 S100A16 MANF MRPS12 ITPK1 ERG28 PGAM5 PSMG1 LETM1 ABCE1 SQLE RPS6KA4 PRMT1 PPP1R14B KRT4 KRT18 RAET1E CEP55 WDHD1 CHAC2 NUP188 HNRNPR
IFRD2 IDI1 IER2 CAVIN1 ZNF367 FARSB ETV5 POLE2 ZDHHC14 RPL22L1 PHLDA2 PGAM1 NOL6 COTL1 MCM7 ZYX BCL7C DUSP7 BEGAIN SPRR1A SCD HYAL1 LRRC59 EMP3 NDC1
IGFBP6 ELOVL6

Set: Top 500 upregulated genes in human nasal epithelial cells with SARS-CoV-2 infection (WT, 8 hpi) from GEO GSE162131
Study: GSE162131
